Relations of Homo sapiens SLC9B1 in curated interaction databases, through Pathway Commons

SLC9B1 interacts with CFTR (IntAct) [PMID 35156780].